Pathway: Desmosterolosis
Species: Rattus norvegicus
Database: PathWhiz, Enrichment Map gene sets
Identifier: PW000097
Note: members projected from human orthologs

Genes (19):
Acat2, Cyp51, Dhcr24, Ebp, Fdft1, Fdps, Ggps1, Hmgcr, Hsd17b7, Idi1, Lipa, Lss, Msmo1, Mvd, Pmvk, Sc5d, Soat1, Sqle, Tm7sf2
